# regulation of base-excision repair

Organism: Mus musculus
Source: Gene Ontology annotations
Aspect: biological process
Evidence codes: IEA electronic annotation; ISO sequence orthology

Any process that modulates the frequency, rate or extent of base-excision repair.

Genes annotated directly (2):
- Parp1 (poly (ADP-ribose) polymerase family, member 1): involved in, ISO
- Xrcc1 (X-ray repair complementing 1): acts upstream of or within, ISO | involved in, IEA; ISO

Further genes annotated to more specific terms (2):
- Rps3 (ribosomal protein S3)
- Fam168a (family with sequence similarity 168, member A)

Identifier: GO:1905051
Synonyms: regulation of BER
Parent terms: is a regulation of DNA repair
Regulates: regulates base-excision repair
Child terms with annotated genes: positive regulation of base-excision repair (2)
